Organism: Xenopus tropicalis
Source: Alliance of Genome Resources disease annotations
Evidence codes: IEA electronic annotation

Associated genes (1):
- fhl1 (four and a half LIM domains 1): implicated via orthology, IEA based on FHL1 (Hsa)

Disease: reducing body myopathy 1A
A myopathy that is characterized by by the presence of intracytoplasmic inclusion bodies strongly stained by menadione-linked alpha-glycerophosphate dehydrogenase in the absence of substrate, alpha-glycerophosphate, with infantile or early childhood onset, and that has material basis in mutation in the FHL1 gene on chromosome Xq26.
Identifier: DOID:0080090
Synonyms: RBMX1A; severe X-linked reducing body myopathy 1A with infantile or early childhood onset; severe X-linked reducing body myopathy, early-onset
Parent terms: is a X-linked dominant disease; is a Reducing Body Myopathies
